Organism: Mus musculus
Source: miEAA, GO Annotations indirect mature

microRNAs (17):
- mmu-miR-19b-3p
- mmu-miR-106b-5p
- mmu-miR-26a-5p
- mmu-miR-466d-5p
- mmu-miR-7b-5p
- mmu-miR-301b-3p
- mmu-miR-20a-5p
- mmu-miR-181a-5p
- mmu-miR-669f-3p
- mmu-miR-466k
- mmu-miR-340-5p
- mmu-miR-466l-5p
- mmu-miR-190a-5p
- mmu-miR-675-3p
- mmu-miR-17-5p
- mmu-miR-9-5p
- mmu-miR-466i-5p

microRNA set: blood vessel endothelial cell proliferation involved in sprouting angiogenesis (GO:0002043)
